# PMC5323210-oncotarget-07-66003-s003.xlsx-Up CKI1mgVSCtrl 48hr-Gene ID

Organism: Homo sapiens
Source: Enrichr library Rummagene signatures
Set type: gene sets mined from supplementary tables of open-access papers
Resource: https://rummagene.com/

Labelled up (61):
- ABCC2 (ATP binding cassette subfamily C member 2)
- ABCC5 (ATP binding cassette subfamily C member 5)
- ABCG2 (ATP binding cassette subfamily G member 2 (JR blood group))
- AKR1B1 (aldo-keto reductase family 1 member B)
- AKR1C1 (aldo-keto reductase family 1 member C1)
- AKR1C2 (aldo-keto reductase family 1 member C2)
- AKR1C3 (aldo-keto reductase family 1 member C3)
- AKR1C4 (aldo-keto reductase family 1 member C4)
- ALS2CL (ALS2 C-terminal like)
- CALCOCO1 (calcium binding and coiled-coil domain 1)
- CMBL (carboxymethylenebutenolidase homolog)
- CYP1A1 (cytochrome P450 family 1 subfamily A member 1)
- CYP1B1 (cytochrome P450 family 1 subfamily B member 1)
- DDIT3 (DNA damage inducible transcript 3)
- DHRS2 (dehydrogenase/reductase 2)
- ENTPD1 (ectonucleoside triphosphate diphosphohydrolase 1)
- FAM184A (family with sequence similarity 184 member A)
- FOXO4 (forkhead box O4)
- FTH1 (ferritin heavy chain 1)
- GABARAPL1 (GABA type A receptor associated protein like 1)
- GABARAPL3 (GABA type A receptor associated protein like 3 (pseudogene))
- GNS (glucosamine (N-acetyl)-6-sulfatase)
- GSTM3 (glutathione S-transferase mu 3)
- HMOX1 (heme oxygenase 1)
- LOXL2 (lysyl oxidase like 2)
- LRP2 (LDL receptor related protein 2)
- NOS3 (nitric oxide synthase 3)
- NQO1 (NAD(P)H quinone dehydrogenase 1)
- PAQR6 (progestin and adipoQ receptor family member 6)
- PHEX (phosphate regulating endopeptidase X-linked)
- PLEKHG4 (pleckstrin homology and RhoGEF domain containing G4)
- PPIC (peptidylprolyl isomerase C)
- RAB29 (RAB29, member RAS oncogene family)
- RFTN1 (raftlin, lipid raft linker 1)
- RRAGD (Ras related GTP binding D)
- S1PR3 (sphingosine-1-phosphate receptor 3)
- SAT1 (spermidine/spermine N1-acetyltransferase 1)
- SCPEP1 (serine carboxypeptidase 1)
- SEC14L1 (SEC14 like lipid binding 1)
- SLC38A6 (solute carrier family 38 member 6)
- SLC7A11 (solute carrier family 7 member 11)
- SUMF1 (sulfatase modifying factor 1)
- TMOD2 (tropomodulin 2)
- TMPRSS2 (transmembrane serine protease 2)
- TRIM16 (tripartite motif containing 16)
- TRIM16L (tripartite motif containing 16 like (pseudogene))
- TXNIP (thioredoxin interacting protein)
- TXNRD1 (thioredoxin reductase 1)
- UCHL1 (ubiquitin C-terminal hydrolase L1)
- UGT1A1 (UDP glucuronosyltransferase family 1 member A1)
- UGT1A10 (UDP glucuronosyltransferase family 1 member A10)
- UGT1A3 (UDP glucuronosyltransferase family 1 member A3)
- UGT1A4 (UDP glucuronosyltransferase family 1 member A4)
- UGT1A5 (UDP glucuronosyltransferase family 1 member A5)
- UGT1A6 (UDP glucuronosyltransferase family 1 member A6)
- UGT1A7 (UDP glucuronosyltransferase family 1 member A7)
- UGT1A8 (UDP glucuronosyltransferase family 1 member A8)
- UGT1A9 (UDP glucuronosyltransferase family 1 member A9)
- UST (uronyl 2-sulfotransferase)
- WIPI1 (WD repeat domain, phosphoinositide interacting 1)
- ZMYND8 (zinc finger MYND-type containing 8)

Study: PMC5323210
